Gene set: Purkinje cell layer of CbVCx
Species: Mus musculus
Database: Enrichr library Allen Brain Atlas
Set type: genes expressed above or below the brain average in a brain structure
Resource: http://www.brain-map.org/

Up-regulated or higher (301):
A2m Aass Abcd3 Ablim1 Acot2 Acsbg1 Adgrg6 Aff1 Alpk2 Als2 Ano6 Dao Aph1b Appl2 Aqp4 Arap1 Arhgap31 Arhgap5 Arhgef37 Asph Astn2 Atp2a3 B3galnt2 B3gnt5 Bcar1
Btg1 C1ORF21 C2ORF54 C3ORF58 Cadm3 Calhm2 Card6 Casq2 Catsper1 Cbll1 Cbln1 Cbln3 Ccdc28b CCL3L3 Cdc42ep4 Cdh15 Cdkn1b Ceacam1 Celsr1 Cep120 Cep295nl Cep72 Cep76 Chd7 Cherp
Chml Chn2 Chst8 CLCA4 Cnksr3 Col18a1 Col8a1 Coro2b Creg1 Crtam Cxcl14 Cxcr1 Cyth3 Dck Dgkd Dipk1c Dnajc3 Dnali1 Dnhd1 Dnm3 Dpf3 Dusp10 Dusp5 Dytn Ebf1
Ebf2 Efhb Elovl2 En2 Eps8l3 Erc1 Exph5 Fam107a Fam107b Fam117a Fam78b Fem1c Fgd3 Fgf7 Fnip2 Foxa2 Foxk2 Foxp4 Frem1 Fzd4 G6pdx Galnt13 Gdf10 Ggn Gipc2
Git2 Gli1 Gm2a Gna13 Gng13 Gpc6 Gpr180 Gpr37l1 Gpr55 Gpr63 Gprc5c Gria4 Grid2 Grin2c Grm1 Grm4 Hbegf Hcn4 Hepacam Hes3 Hey2 Hif3a Hipk2 Hk2 Homer3
Hopx Hsd11b1 Htr1b Hunk Dap Icmt Il16 Impdh1 Ints11 Itga2 Itga3 Itgb1bp1 Itpripl2 Kcnk1 Kcnn3 Kcnt1 KIAA1377 KIAA2026 Kit Kitl Kl Lcat Lfng Lgi4 Lgr4
Lhpp Lhx1 Lims2 Lin28a LOC100507656 Lrch1 Lrig1 Lrp8 Ltbp2 Ly6d Ly75 Map3k14 Mapk1ip1l Mapkbp1 Mcc Metrn Mis18bp1 Mmp24 Mmp25 Mpeg1 Mpzl1 MRGPRX4 Mrpl9 Mtus1 Mybpc1
Mybpc3 Myorg Nat8b-ps Neurod1 Nexn Nkain4 Nobox Npas3 Ntn1 Nwd1 Odf2 Ogg1 Opn3 Pappa2 Paqr6 Pax6 Pcbp4 Pcdhgc3 Pcgf2 Pcolce Pcp2 Pcsk6 Pdcl Pde5a Pdp2
Pepd Pex13 Phactr4 Phc2 Pitpnm1 Pkd2l2 Pkhd1l1 Pkp3 Plekhg2 Pltp Plxdc1 Pogk Polr3k Ppargc1b Prag1 Prdm16 Prex2 Prkg1 Prpf38b Prpf4 Prss57 Psd2 Ptch1 Ptpn13 Ptprc
Ptprm Ptprr Ptprz1 Rab43 Rcor2 Rdh11 Reln Rfx4 Rgl3 Rnf19b Rnh1 Ro60 Rprd1b Rps6ka1 S1pr1 Sec31b Selenom Selenon Serpinh1 Sfxn5 Slain2 Slc1a6 Slc20a2 Slc22a4 Slc25a18
Slc35c1 Slc35d1 Slc41a3 Slc4a4 Slc9a3 Slc9a5 Smad5 Smarcd2 Snrk Snrnp200 Sostdc1 Spry3 Srd5a3 St3gal2 Stap2 Steap1 Stk17b Stk36 Strn3 Syne1 Syne2 Tbx3 Tex261 Tfcp2l1 Them4
Timp4 Tjp2 Tmem204 Tmem41a Tmem47 Tnc Tpp2 Trpc3 Tst Ttll5 Uap1l1 Ubn2 Vim Wfdc5 Wiz Wnt3 Zbtb46 Zdhhc14 Zfp687 Zic1 Zic2 Zic4 Zkscan14 ZNF616 ZNF780B
ZNF799

Down-regulated or lower (300):
Dap3, Rps28, Ripply3, Entpd1, Slc22a17, Eipr1, Psma7, Fam171b, Dnajc21, Gclc, Pld3, Mtif2, Mageb16, Erlin1, Pcyox1, Evc, Gng2, Camta1, Pfdn2, Nxf1, Tbc1d10b, Ppfia3, Vps28, Dpysl2, Sulf2,
C10ORF35, Slc25a12, Eif3i, Hsd17b13, Gabra3, Erh, Rrp7a, Fbxo45, Atl1, Mns1, Trappc6b, Tmem125, Bhlhb9, Cdh8, Bin1, Trpc4ap, Eid3, Irx3, Tceal6, Ralbp1, Rps15, Abhd14b, Begain, Cbr1, Tbcb,
Tro, Ndufb9, Ddi2, Nsun2, Lrrc45, Rgs4, Eif4g2, Tmem179, Anapc4, Tspan10, Amotl1, Pfn2, Snapc1, Ndufv2, Skp1, Bag2, Hk1, Hectd2, Dynll1, Nol6, Ddhd1, Hsp90ab1, Tcea2, Ccdc136, Plk4,
Fto, Marcksl1, Cyp51, Bscl2, Stmn4, Nipal3, Pgrmc1, Enox1, Clta, Akt1, Kcnt2, Hnrnpd, Drc3, Arhgef1, Pam, Sart3, Carhsp1, Naca, KIAA0895, Coro1c, Fbxo32, Vti1b, B4galt3, C5ORF30, Ttc3,
Bend5, Rpl8, Atxn7l3b, Brd8, Chd5, Txndc5, N4bp2l1, Nol3, Thoc3, Fdft1, Aurka, N4bp2l2, Ddx39b, F8, Vps37c, Uchl1, Pdlim7, Arf5, Terf1, Mycbp2, G3bp2, Mybbp1a, Cdo1, Rpl6, Fabp5,
Pcdh10, Dbnl, Rufy2, Add1, Mllt11, Trex1, Tcaf1, C5ORF42, Nsfl1c, Rps23, Kars1, Imp3, Dus1l, Cacna1h, Exosc2, Ylpm1, Epm2aip1, Rcc1, Swi5, Lta4h, Ube2v1, Stmn1, Dnajc8, Lmbr1, Pip4k2a,
Kdm4b, Gabrb3, Necab2, Cox7a2l, Ankrd10, Gnpat, Ankrd11, Scarb2, Rnf180, Gga2, Pafah1b2, Atp11b, Adck1, Ddx39a, Arhgdia, Asphd2, Lime1, Lancl2, Ftsj3, Nol12, Fbxw2, Gabarapl1, Arl5a, Htr2a, Homer2,
Ywhab, Syn1, Rab27b, Nars2, Tbc1d14, Tsc22d1, Mtmr6, Pak3, Vgf, Tubg2, Ap2m1, Cstf2, Lrp3, Arr3, Cox7a2, Ap2s1, Sgsm1, Hs6st3, Rhob, Enah, Aplp1, Shoc2, Dync1li1, Myh4, Rbck1,
Ndn, Riok2, Ssh3, Tmeff1, Tubb2a, Phf23, Slc25a11, Gabrb1, Hook2, Dhx30, Grin2b, Cd200, Ep400, Cnot10, Xpo7, Gpc1, Mmachc, Csnk1e, Wdr47, Prkar1b, Bcl2l2, Sumo1, Rimbp2, Eeig1, Matk,
Mapk9, Tfpt, Sec61a2, Tuba1b, Rps6ka4, Evl, Slc1a1, Wdr1, Btrc, Eif3a, Rpl23, Tsen34, Pla2g6, Hdac3, Rps21, Agpat4, Slc9a1, Adck5, Rpl35a, Ralyl, Mc4r, Dync1h1, Ak5, Chrm3, Crtac1,
Rpl5, Cd2bp2, Pcsk1n, Tipin, Memo1, Vsnl1, Carm1, Dnajc13, Comt, Myl6, Pllp, Cmas, Aspdh, Thap4, Rabepk, Rexo2, Cd5, Nle1, Map2k4, Phka2, Sult4a1, Chga, Rbm6, Erbb4, Stxbp6,
Rps7, Ppia, Dscam, Nudc, Ccdc81, Ntpcr, Dusp26, Insyn2a, Fam98c, Actl6b, C15ORF57, Smurf1, Tsr2, Arpc1a, Exosc7, Ezh1, Myh11, Get3, B3galnt1, Amfr, Prickle2, Cog2, Arhgdig, Fam110a, Gmfb
